Compounds and their targets, DrugCentral
Organism: Pediculus humanus capitis

malathion: Acetylcholinesterase (Ace1; inhibitor; mechanism of action; enzyme)
